Relations of Homo sapiens CTSD in curated interaction databases, through Pathway Commons

CTSD interacts with ACADM (BioGRID) [PMID 26344197]; ACIN1 (BIND) [PMID 16179924]; ACTA2 (BioGRID) [PMID 24981860]; ADAM30 (IntAct) [PMID 27333034]; ADAT2 (BIND) [PMID 15665818]; AGR2 (BioGRID) [PMID 30575818]; ALDH7A1 (BioGRID) [PMID 31536960]; ANKRA2 (IntAct) [PMID 17369355]; ANXA2 (BioGRID) [PMID 35831314]; APEX1 (BioGRID) [PMID 28986522]; APP (IntAct/HPRD) [PMID 10605825, 17112520]; ATF1 (BIND) [PMID 15806162]; ATF2 (BIND) [PMID 15546613]; ATP1B1 (BioGRID) [PMID 26344197]; ATP6V0A1 (IntAct) [PMID 20541250]; ATP6V1A (IntAct) [PMID 21674799]; ATP6V1B1 (BioGRID) [PMID 21674799]; BAP1 (BioGRID) [PMID 35446349]; BCL3 (BIND) [PMID 15829968]; BGLAP (HPRD) [PMID 9076588]; BIRC3 (BioGRID) [PMID 30948266]; BLMH (BioGRID) [PMID 24981860]; CA9 (BioGRID) [PMID 28692057]; CALML5 (BioGRID) [PMID 24981860]; CANX (BioGRID) [PMID 35271311].
CTSD interacts with CAP1 (BioGRID) [PMID 35831314]; CASP14 (BioGRID) [PMID 24981860]; CCL21 (HPRD) [PMID 12651610]; CCT3 (BioGRID) [PMID 35831314]; CD4 (HPRD) [PMID 11581410]; CFLAR (BIND) [PMID 9326610]; CFTR (IntAct/BioGRID) [PMID 26618866, 36012204]; CHUK (BIND) [PMID 15494311, 15808510]; CPOX (BioGRID) [PMID 35831314]; CREB1 (BIND) [PMID 15806162]; CREBBP (BIND) [PMID 15808510]; CST3 (HPRD) [PMID 2013314]; CSTB (HPRD) [PMID 3261170]; CTBP1 (IntAct) [PMID 31041561]; CTNNB1 (BIND) [PMID 15592430, 15829968]; CTSA (BioGRID) [PMID 22939629]; CTSB (HPRD) [PMID 10876156]; CUL2 (IntAct/BioGRID) [PMID 21145461]; CUL4A (BioGRID) [PMID 32235678]; CUL5 (IntAct/BioGRID) [PMID 21145461]; DCAF4 (BioGRID) [PMID 30945288]; DDX24 (BioGRID) [PMID 35864588]; DDX39B (BioGRID) [PMID 32989256]; DDX3X (BioGRID) [PMID 34445801]; DECR1 (BioGRID) [PMID 31536960].
CTSD interacts with DISC1 (IntAct/BioGRID) [PMID 29961565]; DLGAP2 (IntAct) [PMID 32814053]; DNAJC7 (BIND) [PMID 16179924]; DPP4 (BioGRID) [PMID 34709727]; E2F1 (BIND) [PMID 11799067, 15574337]; E2F2 (BIND) [PMID 15574337]; E2F3 (BIND) [PMID 15574337]; E2F4 (BIND) [PMID 11799067, 15525513, 15782160]; EEF1A1 (BioGRID) [PMID 35831314]; EGFR (BioGRID) [PMID 28065597]; ELK1 (BIND) [PMID 15806162]; EP300 (BIND) [PMID 15494311]; EPN3 (IntAct) [PMID 32814053]; EPS8L2 (IntAct) [PMID 32814053]; ERBB2 (BIND) [PMID 15380516]; ERCC3 (BIND) [PMID 15893730]; ESR1 (BIND) [PMID 15808510]; ESR2 (BioGRID) [PMID 29509190]; ESX1 (BIND) [PMID 15897875]; ETFA (BioGRID) [PMID 26344197]; EZH2 (BioGRID) [PMID 36517590]; FADD (BIND) [PMID 12220669]; FANCD2 (BioGRID) [PMID 31180492]; FAS (BIND) [PMID 15665818]; FBXO6 (BioGRID) [PMID 22268729, 32409323].
CTSD interacts with FLNA (BioGRID) [PMID 35831314]; FN1 (HPRD) [PMID 3988746]; FUBP3 (BioGRID) [PMID 26344197]; G3BP1 (IntAct) [PMID 34901782]; GABARAPL1 (IntAct) [PMID 20562859]; GPR141 (IntAct) [PMID 32814053]; GRHPR (BioGRID) [PMID 26344197, 31536960]; GRN (IntAct) [PMID 28493053]; GTF2B (BIND) [PMID 15897875]; H2AX (IntAct/BioGRID) [PMID 20000738]; H3-4 (BIND) [PMID 15494311]; H3C1 (IntAct) [PMID 32814053]; H3C10 (IntAct) [PMID 32814053]; H3C11 (IntAct) [PMID 32814053]; H3C12 (IntAct) [PMID 32814053]; H3C2 (IntAct) [PMID 32814053]; H3C3 (IntAct) [PMID 32814053]; H3C4 (IntAct) [PMID 32814053]; H3C6 (IntAct) [PMID 32814053]; H3C7 (IntAct) [PMID 32814053]; H3C8 (IntAct) [PMID 32814053]; HBA1 (IntAct) [PMID 17112520]; HBA2 (IntAct) [PMID 17112520]; HDAC3 (BIND) [PMID 15494311, 15829968]; HNRNPA1 (BioGRID) [PMID 25324306].
CTSD interacts with HSP90B1 (BioGRID) [PMID 26344197]; HSPB2 (IntAct/BioGRID) [PMID 26465331]; HUWE1 (BioGRID) [PMID 25147182]; IFI16 (IntAct/BioGRID) [PMID 25665578]; IFI35 (BIND) [PMID 15380516]; IGF2R (BIND/HPRD) [PMID 15258139]; IGFBP3 (HPRD) [PMID 9275067]; IKBKB (BIND) [PMID 15494311]; IKZF1 (BioGRID) [PMID 35583604]; IKZF3 (BioGRID) [PMID 35583604]; ILK (IntAct/BioGRID) [PMID 25852190]; INS (HPRD) [PMID 11779865]; IQGAP1 (BIND) [PMID 16179924]; IRAG1 (IntAct) [PMID 32814053]; IVL (BioGRID) [PMID 24981860]; JADE1 (IntAct/BioGRID) [PMID 24981860]; JUN (BIND) [PMID 15546613, 15806162]; KARS1 (BIND) [PMID 16179924]; KAT5 (BIND) [PMID 15829968]; KAT7 (BioGRID) [PMID 24981860]; KIF1A (IntAct) [PMID 32814053]; KISS1R (IntAct) [PMID 18772143]; KLF2 (BIND) [PMID 15735666]; LAMP1 (BioGRID) [PMID 28199306]; LCE2A (IntAct) [PMID 32814053].
CTSD interacts with LDHA (BioGRID) [PMID 26344197]; LDHAL6A (BioGRID) [PMID 26344197]; LDHB (BioGRID) [PMID 26344197, 35271311]; LGALS7 (BioGRID) [PMID 24981860]; LGALS7B (BioGRID) [PMID 24981860]; LIG4 (BioGRID) [PMID 22990118]; LOXL2 (BioGRID) [PMID 31409639]; LRRK2 (IntAct) [PMID 31046837]; MAP3K1 (BIND) [PMID 15829968]; MAPK1 (IntAct/BioGRID) [PMID 18230642, 18624398]; MAPT (IntAct/BioGRID) [PMID 9349548, 35063084]; MARCHF2 (BioGRID) [PMID 32614325]; MARCHF9 (IntAct) [PMID 17174307]; MBD1 (BIND) [PMID 14633992]; MBD2 (BIND) [PMID 14633992]; MBD3 (BIND) [PMID 14633992]; MBP (BioGRID) [PMID 31184779]; MECP2 (BIND) [PMID 14633992]; MED1 (BIND) [PMID 15989967]; METTL14 (IntAct/BioGRID) [PMID 29507755]; MLEC (BioGRID) [PMID 26344197]; MOGAT3 (IntAct) [PMID 32814053]; MPST (BioGRID) [PMID 31536960]; MSN (BioGRID) [PMID 35831314]; MYC (BIND/BioGRID) [PMID 15856024, 29467282].
CTSD interacts with MYCN (BIND) [PMID 15660126]; NAPSA (IntAct/BioGRID) [PMID 26186194, 28514442, 33961781]; NCOA3 (BIND) [PMID 15808510]; NCOR1 (BIND) [PMID 15829968]; NCOR2 (BIND) [PMID 15494311]; NFKB1 (BIND) [PMID 15494311, 15829968]; NHLRC2 (BioGRID) [PMID 30397336]; NLGN3 (IntAct/BioGRID) [PMID 25464930]; NME1 (BioGRID) [PMID 35831314]; NOL3 (BIND) [PMID 15383280]; NPFF (IntAct) [PMID 32814053]; NT5C1A (BioGRID) [PMID 33961781]; OGT (BioGRID) [PMID 32994395]; ORC2 (BIND) [PMID 15910003]; PABPC1 (BioGRID) [PMID 35831314]; PCBP1 (BioGRID) [PMID 26344197, 35831314]; PCP4 (BioGRID) [PMID 33961781]; PGLYRP3 (IntAct) [PMID 32814053]; PIAS2 (BIND) [PMID 15580267]; PIH1D1 (BioGRID) [PMID 28515276]; PINK1 (BioGRID) [PMID 31300519]; PKP1 (BioGRID) [PMID 24981860]; PLEC (BioGRID) [PMID 35831314]; PLP1 (BioGRID) [PMID 31184779]; POF1B (BioGRID) [PMID 24981860].
CTSD interacts with POGLUT3 (BioGRID) [PMID 31536960]; POLR2A (BIND) [PMID 15565158, 15808510, 15829968, 15899964]; PPA2 (BioGRID) [PMID 35831314]; PPME1 (BioGRID) [PMID 26499835]; PPT1 (BioGRID) [PMID 25865307, 26217791]; PRDX1 (BioGRID) [PMID 35831314]; PRMT1 (BioGRID) [PMID 34728620]; PSAP (BioGRID/HPRD) [PMID 12083803]; RAB5A (BioGRID) [PMID 26344197]; RAB5B (BioGRID) [PMID 26344197]; RAB7A (BioGRID) [PMID 31536960]; RANBP3 (BioGRID) [PMID 24981860]; RASSF10 (IntAct/BioGRID) [PMID 24366813]; RASSF7 (IntAct/BioGRID) [PMID 24366813]; RASSF9 (IntAct/BioGRID) [PMID 24366813]; RB1 (BIND) [PMID 15716956]; RBL2 (BIND) [PMID 15525513]; RELA (BIND) [PMID 15494311, 15652748, 15660126]; RMC1 (IntAct/BioGRID) [PMID 33144569]; RNF38 (BioGRID) [PMID 35568845]; RNF8 (BioGRID) [PMID 35831895]; RUVBL1 (BIND) [PMID 15829968]; RUVBL2 (BIND) [PMID 15829968]; SCNN1G (BioGRID) [PMID 26344197]; SCYL2 (BioGRID) [PMID 26344197].
CTSD interacts with SEC61B (BioGRID) [PMID 34079125]; SERPINA4 (HPRD) [PMID 11341921]; SERPINB13 (BIND) [PMID 15829968]; SERPINB3 (BioGRID) [PMID 24981860]; SERPINB5 (BioGRID) [PMID 24981860]; SERPINH1 (BioGRID) [PMID 35831314]; SFN (BioGRID) [PMID 24981860]; SH2D3A (BioGRID) [PMID 33961781]; SHBG (BIND/BioGRID/HPRD) [PMID 15862967]; SLC2A4 (BioGRID/HPRD) [PMID 16396496]; SLC30A2 (BioGRID) [PMID 26728129]; SNCA (BioGRID) [PMID 25617759]; SP1 (BIND) [PMID 11988536]; SPRED2 (BioGRID) [PMID 30771306]; SPRY4 (IntAct) [PMID 32814053]; SQOR (BioGRID) [PMID 31536960]; SRF (BIND) [PMID 15806162]; ST6GALNAC6 (BioGRID) [PMID 32140098]; SUCLG2 (BioGRID) [PMID 26344197]; SUMF2 (IntAct) [PMID 32814053]; SYF2 (BIND) [PMID 16179924]; SYT3 (IntAct) [PMID 32814053]; TAB2 (BIND) [PMID 15829968]; TAF1 (BIND) [PMID 15899964, 15988478]; TEAD1 (IntAct) [PMID 32814053].
CTSD interacts with TG (HPRD) [PMID 1939080]; TGOLN2 (BioGRID) [PMID 35696571]; TMEM106B (BioGRID) [PMID 32572497]; TMEM192 (BioGRID) [PMID 31995728, 33545068]; TMPRSS2 (BioGRID) [PMID 34709727]; TNIP1 (BioGRID) [PMID 36898370]; TRIM25 (BioGRID) [PMID 29117863]; TRIM28 (BIND) [PMID 16179924]; TRIM67 (BioGRID) [PMID 36215168]; TRPC4AP (BioGRID) [PMID 37689310]; UBE2D1 (BIND) [PMID 15494311]; UBQLN2 (BioGRID) [PMID 30442662]; UCHL5 (BioGRID) [PMID 21800051]; UQCRC2 (BioGRID) [PMID 26344197]; UQCRFS1 (BioGRID) [PMID 31536960]; VASP (BioGRID) [PMID 35271311]; VCAM1 (IntAct) [PMID 22623428]; VCP (BioGRID) [PMID 35562734]; VDAC2 (IntAct) [PMID 32814053]; WARS1 (BioGRID) [PMID 26344197]; WTAP (IntAct) [PMID 32814053]; WWP2 (IntAct) [PMID 32814053]; XRCC5 (BIND) [PMID 15910003]; YWHAE (BIND) [PMID 15494311]; ZBTB17 (BIND) [PMID 15856024].
CTSD interacts with ZBTB33 (BIND) [PMID 15543138]; ZDHHC20 (IntAct) [PMID 32814053]; ZNF497 (IntAct) [PMID 32814053]; ZRANB1 (BioGRID) [PMID 35944360].